Disease: Hermansky-Pudlak syndrome 8
Species: Rattus norvegicus
Database: Alliance of Genome Resources disease annotations
Description: A Hermansky-Pudlak syndrome that has material basis in homozygous mutation in the BLOC1S3 gene on chromosome 19q13.
Identifier: DOID:0060546
Synonyms: BLOC1S3-related condition; HPS8
Parent terms: is a Hermansky-Pudlak syndrome
Evidence codes: IEA electronic annotation

Associated genes (1):
- Bloc1s3 (biogenesis of lysosomal organelles complex-1, subunit 3): implicated via orthology, IEA based on BLOC1S3 (Hsa), Bloc1s3 (Mmu)
